Organism: Homo sapiens
Source: ChEA3 tissue library, ovary
Content: genes co-expressed with the factor in samples of this tissue

Co-expressed genes (300):
MATR3 ZMYM4 SPG11 GTF2I KLF12 TP53BP1 TCF4 AQR PKN2 TRIP11 CTDSPL2 N4BP2 TAB2 BMPR2 NIPBL MINDY2 KRABD5 KIDINS220 CDC73 STAG1 ZZZ3 SCAF11 BAZ1B PIK3CA DPP8
EPC1 PARVA NR1D2 ZNF678 USP9X GOLM2 ZFP28 ETAA1 ANKIB1 PDS5A CKAP2L UBE3A DOCK7 TNKS2 USP33 ZNF532 ZNF708 FEM1B CDK14 AKAP9 FRS2 PBRM1 FXR1 BBX SPRED1
KLF3 ZFYVE9 CCDC50 ZNF770 RAB11FIP2 LATS1 PHF3 POLR2M PLXDC2 SENP6 WAPL ZC3H6 EPS15 PCM1 ZNF680 HNRNPLL NHLRC2 MGA PTPN4 ZNF518A AFF4 BNIP2 ROCK2 SHOC2 ATF7IP
ZNF518B CD2AP USP34 ZNF736 ZNF25 ZNF84 ZMYM2 TMEM168 RAB3GAP2 CDC42BPA ZNF727 RSBN1 RBBP6 EIF2AK2 ZBTB1 PPP4R3B REV3L RAD50 TRPM7 KRIT1 ZNF626 SON PARD3B FHIP2A S100PBP
TRIP12 ZBTB34 WDR19 CAMSAP2 MED13 ATM BICRAL LIN54 TJP1 PHIP ZC3H11A SETX TAS2R39 MCM9 CFAP97 ZNF644 ELF2 RIF1 CEP135 ZDHHC21 VANGL1 FBXO30 ZNF318 PUM2 SMCHD1
PIK3C2A AKR1B1P1 MAP3K1 ZNF43 ZNF33A MYO5C JMJD1C APPL1 USP6NL TOP2B RLIM ZCWPW2 EPC2 PURB CNOT2 MPHOSPH9 ATG2B ZKSCAN8 DOP1A ZNF781 ZCCHC7 STRN ADAM10 IREB2 ZNF608
ARID4B SHPRH ZNF292 ZNF107 ZNF721 ZNF253 ZNF254 LPCAT2 RPGRIP1L MED13L SMARCAD1 UBE2D1 KLHL11 VEZF1 APOBEC3C ZNF180 BLTP3A NCKAP1 ASH1L STAG2 ATR RP11-434C1.6 MYO9A ZNF623 RAPGEF6
BARD1 GMPS RABGAP1 TTC3 VPS13C DENND4A RNF6 DMXL1 SCYL2 EEA1 TRAPPC8 KDM5B UBR2 BIRC6 SF3B1 CREB1 ZNF322 ATAD2B RUFY3 ZNF100 GTF2IP4 LCA5 ARID2 TNKS MSH3
MEX3C ATRX UBXN7 SUCO GOLGB1 ZYG11B CRNKL1 ZBTB44 PJA2 CTD-2285G11.1 ALMS1 ARHGAP21 SOS1 ZNF106 RP11-382A20.3 ORC4 ZBED6 RALGAPB DRC11 CTD-2049O17.1 VN1R88P SP3 FNIP1 MTIF2 DIS3L
ZNF559 FNDC3A GPD2 CXCL14 NPFFR1 SECISBP2L CNN3 OR2G3 OFD1 CADM1 PTCH2 PTPN14 ADNP ASXL2 CAPN7 RBM22P3 TMEM182 CSNK1A1 NCALD KIAA0753 CDK16 ZNF525 RP11-301M17.2 FNBP1L COPS8P3
DCAF17 ARPP19 REST QSER1 PHF6 ZNF197 NUP133 GMFB MIA3 FAM91A1 ZNF480 AF186192.5 ABI2 RIC3 ZBTB41 ZNF723 ANKRD28 EXOC4 RICTOR EIF4G3 ARHGAP32 SLC18A1 REV1 ZNF300P1 NEK4
PHF14 PACRGL ZNF808 INPP5F CEP350 ZFP3 EDEM3 FAM135A ZNF260 APLF PIKFYVE RPP14 RUFY2 SH3GLB1 KDM5A NEMF YME1L1 ZNF280D CHCHD3 GDAP2 ZNF641 BLTP1 ERBIN SCAF8 PTPN12

Transcription factor: TCF12 (transcription factor 12)
